branchial arch membrane
Mus musculus, Alliance of Genome Resources curated wild-type expression

Identifier: EMAPA:32749
Parent terms: part of branchial arch
Child terms with annotated genes: 1st branchial membrane (3); 2nd branchial membrane (3)
Aspect: anatomical structure

Genes expressed here (1):
- Pdgfc (platelet-derived growth factor, C polypeptide): (TS15, RNA in situ) PMID:10960785

Further genes annotated to more specific terms (6):
Osr1, Tardbp, Cd44, Tgfb2, Hes6, Tmem100
